Organism: Saccharomyces cerevisiae S288C
Source: Saccharomyces Genome Database phenotype annotations

Genes whose perturbation gives this phenotype (1):
- RFC2 (replication factor C subunit 2): conditional, classical genetics, elevated temperature (37°C), partial spindle elongation before completion of DNA replication, with large decrease in viability, i PMID:9671499

Phenotype: cell cycle progression in S phase: abnormal (hydroxyurea)
Parent terms: is a cell cycle progression in S phase: abnormal
